# positive regulation of DNA-templated transcription

Organism: Saccharomyces cerevisiae S288C
Source: Gene Ontology annotations
Aspect: biological process
Further genes annotated only to more specific terms: 363
Evidence codes: EXP inferred from experiment; IBA biological aspect of ancestor; IDA direct assay; IEA electronic annotation; IGI genetic interaction; IMP mutant phenotype; NAS non-traceable author statement

Any process that activates or increases the frequency, rate or extent of cellular DNA-templated transcription.

Genes annotated directly (21):
- CDC28 (cyclin-dependent serine/threonine-protein kinase CDC28): involved in, IDA PMID:1652372; IGI with SWI5 PMID:1652372
- CHA4 (Cha4p): involved in, IMP PMID:8889513
- CMP2 (calcineurin catalytic subunit A): involved in, EXP PMID:29735720
- CNA1 (calcineurin catalytic subunit A): involved in, NAS PMID:29735720
- CNB1 (calcineurin regulatory subunit B): involved in, EXP PMID:29735720; NAS PMID:29735720
- CTI6 (Cti6p): involved in, IMP PMID:12086626
- NUP100 (FG-nucleoporin NUP100): involved in, IGI with GCR1 PMID:15817685
- NUP120 (Nup120p): involved in, IDA PMID:15817685; IGI with GCR1 PMID:15817685
- NUP133 (Nup133p): involved in, IDA PMID:15817685; IGI with GCR1 PMID:15817685
- NUP145 (nucleocytoplasmic transporter NUP145): involved in, IDA PMID:15817685
- NUP53 (FG-nucleoporin NUP53): involved in, IDA PMID:15817685; IGI with GCR1 PMID:15817685
- NUP84 (Nup84p): involved in, IDA PMID:15817685; IGI with GCR2 PMID:15817685; IGI with GCR1 PMID:15817685; IMP PMID:15817685
- NUP85 (Nup85p): involved in, IDA PMID:15817685
- RSC8 (Rsc8p): involved in, IBA
- SEC13 (GTPase-activating protein SEC13): involved in, IDA PMID:15817685
- SPP1 (Spp1p): involved in, IBA
- STP1 (Stp1p): involved in, IDA PMID:11212916
- SWI3 (Swi3p): involved in, IBA
- TEC1 (Tec1p): involved in, IDA PMID:10652102
- WHI3 (mRNA-binding protein WHI3): involved in, IMP PMID:21149646
- YAK1 (serine/threonine protein kinase YAK1): involved in, IMP PMID:21149646

Genes annotated directly: involved in, IEA (10):
NGG1 YOR338W SGF11 ADA2 IMP21 HFI1 ZUO1 SUS1 SUA7 FUN19

Complexes and other annotated entities (2):
- Calcineurin complex variant 1: involved in, NAS PMID:29735720
- Calcineurin complex variant 2: involved in, EXP PMID:29735720

Identifier: GO:0045893
Synonyms: positive regulation of cellular transcription, DNA-dependent; positive regulation of transcription, DNA-dependent; positive regulation of transcription, DNA-templated; up regulation of transcription, DNA-dependent; up-regulation of transcription, DNA-dependent; upregulation of transcription, DNA-dependent
Parent terms: is a regulation of DNA-templated transcription; is a positive regulation of RNA biosynthetic process
Regulates: positively regulates DNA-templated transcription
Child terms with annotated genes: positive regulation of DNA-templated transcription, elongation (76); positive regulation of mating-type specific transcription, DNA-templated (2); positive regulation of transcription by RNA polymerase I (33); positive regulation of transcription by RNA polymerase II (338); positive regulation of transcription by RNA polymerase III (4); carbon catabolite activation of transcription (8); positive regulation of antisense RNA transcription (2); positive regulation of termination of DNA-templated transcription (4); positive regulation of transcription from a mobile element promoter (1); positive regulation of transcription by transcription factor localization (1); positive regulation of DNA-templated transcription initiation (39)
